Set: PMC7388612-vdaa078 Suppl Supplementary Table 6.xlsx-MRs PN Rim-vs-MRs PN C-MR NR3C2
Species: Homo sapiens
Database: Enrichr library Rummagene transcription factors
Study: PMC7388612
Set type: gene sets mined from supplementary tables of open-access papers
Resource: https://rummagene.com/

Genes (1252):
NOTCH3, IQSEC3, FEM1C, KLF9, HOXD8, MNDA, ZNF207, EN2, PCBP3, ZNF595, MYCN, H2AC4, SRSF11, CREBBP, POLRMT, ARID3A, EN1, NR2C1, RLF, TLR6, HOXD3, PCGF6, ZNF490, RBMX2, DLX5,
VIM, HNRNPA1, TOPORS, ATF4, CASP8AP2, HOXC6, CEBPD, PDLIM1, ZNF90, SFSWAP, MLXIP, PPFIBP2, ATF7IP, NFIX, CENPB, HIC1, PAFAH1B1, HOXB2, ZNF202, ELOA, DLX1, SEC31A, PCGF3, TBX3, RNF141,
AHR, YEATS4, MEF2D, JMJD4, RNF122, MXD1, ELAVL2, IQSEC2, ZNF35, ZHX3, TCF3, ABCA3, TRAF4, PHF1, ILF3, SETDB1, ING1, NELFA, GTF2H4, ZBTB17, SAP30BP, NR4A1, RPS9, TRA2A, HESX1,
CBFA2T3, HMG20B, ACIN1, YWHAH, ATF5, RPS4X, PTBP1, HDGF, SRSF7, ZNF446, LDB2, IRX1, TOP2A, ANKRD22, CDYL, PHF20L1, ZBTB33, EDN1, HOOK1, TLE1, CHD4, PPIE, BTG1, DIDO1, HDLBP,
GTF3C5, KHSRP, ASB1, RFXANK, CSTF2T, FNBP4, ORC1, MED1, BOLA1, PPP1R16B, MAML2, CARHSP1, HSF2BP, MTERF3, ETS1, SOX6, ZBED4, SIM2, DTX1, TEAD3, IGF2BP3, GNB2, STON1-GTF2A1L, NFX1, STON1,
ID3, TCERG1, RXRB, DNAJC17, POLR2C, E2F6, LRBA, ARCN1, RACK1, NCOA3, KLF8, EIF3I, GMNN, IRF2BP2, SMARCA2, THRB, ZBTB48, SAP30, DDX54, AFF2, ZSCAN12, SMAD1, GTF2IRD2B, BSN, E2F7,
PHF6, NHLH1, SIX1, TNIP1, ABTB3, SOX4, DMRT2, NSD2, SIRT3, ZNF292, MED23, TBX2, BAZ1B, AMPH, STAT5B, ANKHD1-EIF4EBP3, IRF1, PML, CAPN15, CEBPA, EPS15, BRD1, WSB2, NUCLEOLIN, TFDP2,
NLE1, MEF2C, ATAD2, DCP1A, PCGF2, SMARCA4, CDKN2A, MSH3, IRF8, H4C8, DOT1L, ZCCHC12, NPAS2, PHC3, ELF3, PPARA, HOXA13, ZBTB10, CREBZF, PEG3, RORB, SFPQ, UGP2, ZNF732, TGFB1I1,
ERCC6L, GTF3C4, PDCD2, POLE, RNF139, ZCCHC8, BAMBI, ZC3H7A, MED26, FBXW2, WDTC1, MFN1, ZNF488, H4C4, GFPT1, PCBP4, TCEA3, BTF3, TBP, ZEB1, SYNJ2, BIRC2, MAZ, RAB11FIP4, PMF1-BGLAP,
CAVIN1, PAX6, NCBP2, DCTN1, ANKIB1, KDM7A, TIA1, MYCL, ZNF287, FEZF2, GTF2IRD1, MUTYH, PWP1, AEBP1, HMGB1, SMU1, EIF3B, PLA2G6, ING3, RABGEF1, YBX3, THRA, MTDH, CFDP1, PPP1R12B,
MAPK7, APEX1, SNAPC2, ZXDC, MBD3, TRPV4, SRSF9, BCL11A, ZBTB35, VPS72, PRPF40A, TRIM28, PHACTR2, MKRN4P, TPM2, YWHAB, HMGN1, PHC2, CENPF, BICD1, AFF4, BACH1, MED24, TRIM9, BANF1,
CREB5, ANKAR, ZBTB24, ATF6, RUFY2, DGCR8, PABPC1, MED12, CBX7, ZC3H11A, RPL27, PPARG, APTX, WDR13, ANKRD46, ANKZF1, ZMIZ2, NFIL3, AKAP8L, TLX1, GTF2E1, SMAD5, BCL6, ARNT2, TSC22D1,
HDAC3, IRF5, RBM39, BASP1, CBFB, TBL2, TAF5, CREB3L4, E4F1, NFXL1, ATXN7L3, ZNF213, HIF1A, PHF14, HERC1, RBBP4, ZC3H11B, SMAD7, ID1, TRIM17, E2F4, CDC20, MAPK8IP2, TP53, ZMAT3,
REPIN1, TGIF2, WDR6, MCM4, NLRC5, ANKRD10, GTF3C2, MED30, HOOK2, U2AF2, ASB6, CCNT2, BPNT1, PABPC3, TGIF1, NBL1, PLAGL2, EEA1, DGKQ, TUB, POGZ, TFB2M, CPSF1, MDM4, SMAD4,
SNAI3, H4C13, NDC80, APC, PPARGC1A, LBH, DEPDC1, MACROH2A2, RBM4B, GBX2, ETV6, RFX1, RBM22, ARHGAP35, CIZ1, ARID2, CEBPG, ZNF728, DES, SFMBT1, RABEP2, RFC1, MRE11, NEUROD4, CNOT1,
EDC4, RBM15, CORO2B, BEX1, GBP3, SNAPC4, ZNF449, SATB2, SF3B2, CITED1, OSR2, PREB, HNRNPCL2, MPL, H3-5, CAMTA2, BRCA1, NACA, RRN3P2, HIF3A, NCOA1, BPTF, ORC3, PCBP2, EZH2,
PARN, NEUROD2, APEX2, NOCT, HCFC1, SMARCA1, PA2G4, RBM38, ATF3, MKRN1, RAI14, RBM5, HDAC2, RAD23A, MED16, MAPK3, TRAFD1, ZNF718, ZCCHC14, EAF1, MICOS10-NBL1, CHURC1, HNRNPA1L2, PIN1, ANKRD53,
HOMER2, PPP2R2B, MYBL2, CAMTA1, HLF, ETV1, NEFM, IKZF1, ADNP, RING1, ZNF3, SCAF4, NFKB2, MUC1, PAXIP1, TRIP13, ARID5A, HSF1, RBMX, ING4, RAD51D, TFPI, SBNO2, SCRT1, GRWD1,
IL18R1, H2BC13, CORO1C, SCAF8, STAT3, NEDD4, RBM12, DNMT1, SIRT4, WDR74, TRDMT1, GDF10, PRDM5, ZNF496, ELF4, AURKC, PBRM1, NOL6, TLE2, TRIM24, IL1RAP, RFXAP, NEO1, FOXM1, MAD2L1,
SCAP, BRPF1, ZNF639, RBM28, MAPK8IP3, NR2E1, BCL11B, CNOT3, ATF7IP2, USH1C, TFAM, LMO3, RUVBL2, DYNC1I2, PTTG3P, MSH2, TFEC, ELF2, OTP, HNRNPDL, RCOR3, RBM3, PHACTR1, ESRRG, HMGN2,
CHD1, GNE, GABPA, RBCK1, ZNF354A, ZC3H3, MBD5, LARP6, SP1, ZMYM4, ATAD2B, MAST1, TRIM26, BTRC, TLR4, CNOT4, POU4F1, RBMS2, NFIB, FBXO41, WSB1, CXXC1, HOXD13, SMARCC1, FOSL2,
CTCF, RALY, HIC2, WDR33, RUNX1, SNCAIP, RXRG, RBL1, DHX34, VHL, ILF2, RPS3, RPL35A, ANKRD42, TRIM2, WRAP73, H4C3, ASB5, SF3A3, SNAI1, CHFR, ANKRD55, INSM1, MAGED1, SHOX2,
RRP9, LSR, STAT2, SOX13, VAV1, TLE6, ARID3B, RNF38, SRSF2, ZNF397, NUP37, MAPK14, EHMT2, TMEM121B, EIF3G, ZFP36L2, EZH1, PCGF1, CASKIN1, TRIOBP, LYL1, H4C2, ZNF726, MRTFB, SF1,
NDEL1, MLLT1, GBP2, TDRD3, TAF2, HCLS1, H3-3A, ZNF263, FOXN2, FANCL, ERCC3, MTA1, CBLL1, WDR77, STAT4, PRKAR1B, TCF19, PTMS, BOP1, RNF2, SMYD3, MED17, MCM3, WWC1, CAMK4,
EMX2, PRDM8, EIF2AK3, E2F1, GPRASP1, GABBR2, CSDC2, GLMP, HOXC13, MSRB2, ZNF670, TAF7, MDM2, CPSF4, TPR, ACD, GATAD1, PAX7, HNRNPCL4, TEAD1, CREB3L2, NUSAP1, CBLL2, NIPBL, ANKHD1,
SYNE1, PATZ1, MCM7, DBP, PHTF1, PBX4, ZNF708, ZIC5, CREG1, H1-10, MYCBP2, PPP1R13B, CSTF2, BAZ1A, PAK1IP1, RBM10, RBM42, BRIP1, POLE2, SIGIRR, PBXIP1, PYHIN1, HOXD9, ZBTB7A, CIAO1,
MIB2, CHEK2, TBR1, SUZ12, TFCP2L1, TAF1L, MBNL3, HMGA1, DUT, H4C6, SNRPA, BARD1, ZNF394, KIFC1, CDKN2D, RNF128, MYH6, SIAH2, KCNIP3, MDFI, NFYA, HNRNPR, SMARCA5, BIN1, AHCTF1,
RBAK, WDR1, KLF5, H4C11, SOX12, JRK, ONECUT2, SOX11, FUBP1, SLC26A4, ZBTB38, STRN4, VDR, GNPTAB, PARP1, NCBP2L, TFAP4, ZIC3, CALR, NCOA6, VAX2, ABL1, ZNF384, COPB2, DDIT3,
RASIP1, PPFIA2, FOSL1, KIN, SP4, NR3C2, REV3L, SIRT7, DEAF1, BRD4, SMC3, USP39, SQSTM1, RBM14-RBM4, CNOT2, MED13, BORCS8-MEF2B, GTF2H1, PLXNB1, ARNT, RELA, TFDP1, DIP2A, PLAGL1, LPP,
TRIM45, TGS1, CREB1, MAML1, HLTF, LHX6, TRIB3, GCC1, DNAJC1, FOXP1, GMEB1, PRCC, IRF7, RPA1, RBM4, HOXB13, PAWR, SUPT5H, ZSCAN22, EED, WDR45, ETV4, H2AZ1, KLF2, GTF2IRD2,
PPARD, SIN3A, SMARCAL1, RBFOX1, THAP11, ERCC8, SF3B3, ATR, SSBP3, TOP3A, MTA2, TRERF1, HDAC6, RBM14, JADE3, SUV39H1, RPL7A, HMGB2, CBX1, PPP3R1, ZNF148, TOE1, NELFE, ZKSCAN3, PRPF6,
ATRX, INTS12, INSM2, TCFL5, SRSF4, MYBBP1A, OGG1, CDKN2AIP, MTF2, SNRPB2, POLE3, TSC2, POLR3C, GNB5, RCAN1, SRCAP, TIMELESS, CENPE, PCID2, MYD88, HIVEP2, TAF1A, PEX14, HAND2, TAF1C,
NPM1, ARHGEF9, ZNHIT1, ZNF136, BCOR, MCM5, H4C14, HNRNPA1L3, CCAR1, RELB, MBD2, SRSF1, PARP4, APC2, SMARCD1, KIF1A, TRIM32, ZNF219, GNB3, POLD3, TDG, SOX2, TAF12, VEZF1, ZNF45,
RBBP7, CEBPZ, RUFY1, PER3, TULP4, POLR2B, SERTAD3, OTX1, AATF, MTERF2, MEF2B, PPP1R10, ZBTB16, ZIC2, PHF21A, FZR1, MCM6, PRR3, SND1, RAE1, CRNKL1, PTBP3, PUS1, GLS2, THRAP3,
ZKSCAN2, NFE2L2, TEF, PLXNA2, PLAG1, YWHAZ, FEM1A, SMYD5, ATXN7, EMX1, SLC26A6, SMARCE1, POLR1H, POLR3D, WIZ, ZNF282, ZNF326, ZNF668, CITED4, BCL3, HNF1A, RBM6, JMJD6, EIF5A, IRX2,
POLR1E, ZNF12, TIAL1, SNAPC1, TAF1, CREBL2, UHRF1, TRIM27, ZNF117, CBX8, MLX, EBF1, ANKS3, PGR, PUF60, SEC13, MAP3K10, BRD3, NNMT, PHTF2, LMO1, ZFP30, GIT1, GMEB2, PTTG2,
GTF3C3, PRRX1, CORO1A, SF3B4, NEIL3, STAT6, SMYD2, SMAD2, ZNF174, ECT2, E2F5, H4C15, CNOT9, FOXC1, POU3F2, MYT1L, SART3, ACTN2, H4C16, ATF1, ID2, TWIST1, ARHGAP12, ABT1, MEF2A,
TRIM23, RBPJ, TCF12, ZFP37, KAT7, EIF4B, CCNE1, ISG20, CDC6, RBM7, CYLD, ELAVL4, RNF20, TARDBP, FLI1, HNF4G, MYNN, WDHD1, ELK1, TRMT1, SALL1, MED20, H4C9, MYCLP1, AMOT,
HMMR, POLR3F, HLX, NRBP1, RNF32, TP73, PHB2, DNMT3A, SP3, RNF11, SREK1, GTF2E2, TLR7, WDR46, PHC1, ZNF716, NELFCD, HMGA2, NEFL, DMTF1, ZNF143, ASB8, TCF7L1, H2AZ2, TAL1,
KCTD1, REST, BRD7, INVS, GLIS3, ZNF689, THOC6, MKRN3, TARBP2, ANKRD49, RAD1, NFE2L1, ODF2, GPS2, NOSTRIN, DTL, U2AF1, NCOA7, NKAP, ANKRA2, THOC1, E2F2, EHMT1, NFRKB, SAP130,
MCM2, PYGO1, ZDHHC4, NRF1, EGR3, RECQL4, DNMT3B, BCL10, RFWD3, SIRT6, RNF24, RPL14, KEAP1, WDR55, PHF2, PRDM16, GBP1, GTF2I, RARA, CSTF1, THAP12, SNAI2, HNRNPA2B1, POLA1, CBLB,
HNRNPCL1, NR4A2, HNRNPU, NFATC3, RRN3, MLXIPL, HNRNPC, DBX2, CDKN2C, ANKRD6, LUC7L2, POLD1, SIX4, WWTR1, HTR5A, HELLS, ETS2, CLIP2, TRIM13, FBXW4, BUB3, NR2F6, PDCD5, H1-2, PMF1,
NONO, FUS, H4C1, ZMAT4, CRLF3, NKX2-2, BEX2, HSPBAP1, ASXL1, YBX1, MTUS1, EWSR1, E2F8, CDK9, HMGB3, TAF6L, CDKN2B, MBTD1, SCML2, SMARCC2, DAP, PLXND1, RAD51, IRF2BP1, KLF15,
FBXW11, GPBP1, MXD4, LIG3, ARL2BP, OSTF1, RAD54L, DMXL1, GTF3C6, SLC26A2, JADE1, ZBTB6, MDC1, GATAD2B, H4C5, GSX1, ZNF512B, FOXO4, TEAD4, HHEX, YEATS2, GTF2H3, TRPV2, HDAC5, FBXW7,
PCNA, AKAP8, RYBP, PTBP2, TEAD2, CDC5L, TLE5, G3BP2, ZMYND11, AEBP2, HDAC1, MSH6, FOXK2, H2AC8, RUVBL1, DAXX, ZSCAN2, NBEA, BZW2, SETSIP, REXO4, SET, FOXN4, CREB3, CHAF1B,
EGLN1, MTERF1, ZBTB43, PTTG1, EIF5AL1, PLXNA3, TRIM3, SSRP1, RNPS1, NBN, ITGB3BP, NR1D2, SRSF3, SMARCB1, BRD8, BRCA2, DDX20, VAV2, XBP1, SOX7, SMCHD1, ZNF18, GATAD2A, RNF103, NEUROD6,
PHF8, PNMT, SUV39H2, SNF8, TCF4, ZNF124, PSMD9, ZFP64, ZNF367, CBX6, POLG, WDR12, TSC22D3, DDX5, ELAVL1, HDAC11, SYNCRIP, H2AX, ZC3H8, CBX4, APBB1, SAFB, SOHLH1, TARBP1, ORC6,
TTF1, LPXN, ZFP2, RBMS1, NKRF, BMP4, NOTCH2, ZNF180, ZNF398, HP1BP3, CPAP, SNRPC, KHDRBS1, PMS1, ZCCHC18, TAF11, PRDM2, ZBTB39, HBP1, DEDD, DYNC1I1, UTP20, MXD3, RUNX1T1, NRIP3,
CLPB, H4C12, TFDP3, TOP1, SS18, TAF4, TRRAP, ZBTB5, CDK7, WDR62, NFKB1, NR1D1, ERF, PTGES2, CRTC1, LRRFIP2, INA, BACH2, TCF7L2, CBX3, ZKSCAN4, MYH3, NRIP1, GNB1L, EPC1,
NAT9, RNF40, MAPK8IP1, E2F3, ZKSCAN5, POLR3E, MEN1, TOX3, HNRNPL, ARHGEF12, NUP98, SF3A2, DLX6, CTDP1, SLC4A10, MED15, OPTN, EIF4H, MTHFS, DDB1, AAAS, NR5A2, GTF2F1, ZNF628, NOTCH1,
NOVA1, IGF2BP2
